WWP2
Homo sapiens, Enrichr library BioPlex 2017

Set type: proteins that physically interact with the named protein or belong to its complex
Resource: http://bioplex.hms.harvard.edu/

Genes (11):
- AMOT (angiomotin)
- AMOTL1 (angiomotin like 1)
- ARRDC1 (arrestin domain containing 1)
- CPSF6 (cleavage and polyadenylation specific factor 6)
- ENTREP1 (endosomal transmembrane epsin interactor 1)
- FAM168A (family with sequence similarity 168 member A)
- FBXO11 (F-box protein 11)
- LDLRAD4 (low density lipoprotein receptor class A domain containing 4)
- POLR2A (RNA polymerase II subunit A)
- TMEM255A (transmembrane protein 255A)
- TMEM51 (transmembrane protein 51)
